Gene set: response to reactive oxygen species (GO:0000302)
Species: Caenorhabditis elegans
Database: WormEnrichr library GO Biological Process 2018
Set type: genes annotated to a Gene Ontology biological process

Genes (22):
pde-1, gst-44, prdx-2, egl-4, gst-32, pde-3, ctl-2, immt-2, pde-2, daf-11, gcs-1, gpx-5, lpr-6, pde-5, pmk-1, ctl-3, sek-1, frh-1, gst-10, ctl-1, lpr-4, immt-1
